HPO Gene-Disease Associations
Organism: Homo sapiens
Source: Harmonizome
Phenotype-causing gene mutations of human phenotypes from disease knowledgebases

shoulder muscle hypoplasia: RBM8A, SALL4
  Underdevelopment of muscles of the shoulder. (Human Phenotype Ontology, HP_0008952)
myxoid subcutaneous tumors: PRKAR1A
broad phalanx of the toes: GLI3, HOXD13, WDR19
  Increased width of phalanx of toe of one or more toes. (Human Phenotype Ontology, HP_0010174)
cerebral amyloid angiopathy: APP, PSEN2
  An amyloidosis where amyloid protein progressively deposits in cerebral blood vessel walls with subsequent degenerative vascular changes that usually result in spontaneous cerebral hemorrhage, ischemic lesions and progressive dementia. (Human Disease Ontology, DOID_9246)
compensated hemolytic anemia: GPX1
proximal femoral metaphyseal abnormality: COL10A1, TRPV4
  An anomaly of the metaphysis of the proximal femur (close to the hip). (Human Phenotype Ontology, HP_0006431)
prelingual sensorineural hearing impairment: ADCY1, CDH23, HGF, MARVELD2
  A form of sensorineural deafness with either congenital onset or infantile onset, i.e., before the acquisition of speech. (Human Phenotype Ontology, HP_0000399)
short middle phalanx of toe: FGFR1, FGFR2, FGFR3, HOXD13, TRPV4
  Developmental hypoplasia (shortening) of middle phalanx of toe. (Human Phenotype Ontology, HP_0003795)
generalized hypotonia due to defect at the neuromuscular junction: CHAT
abnormality of retinal arteries: BEST1, COL4A1, PRPF3
vitamin d deficiency: OCRL
bracket epiphysis of the middle phalanx of the 5th finger: BMP2, BMPR1B, GDF5
  The epiphysis is normally located on the proximal surface of the phalanges. Bracket epiphysis refers to an abnormality in which the epiphysis surrounds the phalanx, having a bracket-like form and reaching from the proximal side of the phalanx to the distal side. (Human Phenotype Ontology, HP_0009204)
abnormality of the thenar eminence: FGF10, FGFR2, FGFR3, HOXA13, SALL4
  An abnormality of the thenar eminence, i.e., of the muscle on the palm of the human hand just beneath the thumb. (Human Phenotype Ontology, HP_0001227)
enlarged epiphyses of the 2nd finger: GDF5
  Abnormally large size of the epiphyses of the 2nd finger with respect to age-dependent norms. (Human Phenotype Ontology, HP_0009491)
thenar muscle weakness: BSCL2, GARS1
cardiac myxoma: MYH8
  A myxoma (tumor of primitive connective tissue) of the heart. Cardiac myxomas consist of stellate to plump, cytologically bland mesenchymal cells set in a myxoid stroma. Cardiac myxomas are of endocardial origina and general project from the endocardium into a cardiac chamber. (Human Phenotype Ontology, HP_0011672)
gallbladder dysfunction: ARSA
neoplasm of the middle ear: EYA1, VHL
  A tumor (abnormal growth of tissue) of the middle ear. (Human Phenotype Ontology, HP_0100799)
metatarsal diaphyseal endosteal sclerosis: LRP5
  Osteosclerosis of the endosteal surface of the diaphyses (shafts) of the metatarsal bones. (Human Phenotype Ontology, HP_0008114)
agenesis of maxillary lateral incisor: B3GLCT, BLM, NAA10
  Agenesis of one or more maxillary lateral incisor, comprising the maxillary lateral primary incisor and maxillary lateral secondary incisor. (Human Phenotype Ontology, HP_0000690)
crumpled long bones: COL1A1, COL1A2, CRTAP
  An crumpled radiographic appearance of the long bones, as is the long bone had been crushed together producing irregularities. This feature is the result of multiple fractures and repeated rounds of ineffective healing, as can be seen for instance in severe forms of osteogenesis imperfecta. (Human Phenotype Ontology, HP_0006367)
tortuous cerebral arteries: APP
  Excessive bending, twisting, and winding of a cerebral artery. (Human Phenotype Ontology, HP_0004938)
obtuse angle of mandible: FLNA
  Abnormally flat (obtuse) angle of the mandible. The angle of the mandibular, located at the junction between the body and the ramus of the mandible, is normally close to being a right angle. This terms describes an abnormal increase of this angle such that the mandible appears flatter than normal. (Human Phenotype Ontology, HP_0005446)
aplasia of the uterus: RBM8A, WNT4, WNT7A
  Aplasia of the uterus. (Human Phenotype Ontology, HP_0000151)
fingerprint intracellular accumulation of autofluorescent lipopigment storage material: CLN3, CLN5, CLN6, DNAJC5, KCTD7
  An intracellular accumulation of autofluorescent lipopigment storage material in a trabecular or fingerprint-like pattern. (Human Phenotype Ontology, HP_0003208)
peripheral retinal atrophy: MERTK, RBP4
mild global developmental delay: ACTB, RBBP8, RNF168
  A mild delay in the achievement of motor or mental milestones in the domains of development of a child. (Human Phenotype Ontology, HP_0011342)
sandwich appearance of vertebral bodies: TCIRG1
right ventricular outlet obstruction: ROR2, WNT5A
generalized papillary lesions: HR
